# S100A6

Organism: Homo sapiens
Source: miEAA, NPInter mature

microRNAs (5):
- hsa-miR-141-3p
- hsa-miR-3184-3p
- hsa-miR-361-3p
- hsa-miR-454-3p
- hsa-miR-615-3p
